Organism: Homo sapiens
Source: Harmonizome dataset GeneSigDB Published Gene Signatures
Set type: PubMedID
Association: gene-PubMedID associations by PubMedID of publication reporting gene signature
Measurement: association by data aggregation

Genes (40):
ACTC1 ANGPTL2 AP4M1 AQP3 CA2 CCN3 CCND1 CEBPD CHST2 CLDN4 COL16A1 CYP19A1 FADD FGFR1 FOXO1 GABBR2 GLRX GM2A HEBP1 HOXD11 JUNB KLRC1 LORICRIN MPC1 NBL1
NEDD9 PAK6 PDK4 PDLIM3 PMAIP1 POLD4 PRKCH PTPRH RAI2 RBP4 RPS6KA4 S100A9 SLC10A3 SLC25A4 SPAG4

Set: 15802376-Table3
Study: PMID:15802376
Link: http://genesigdb.org/genesigdb/signaturedetail.jsp?signatureId=15802376-Table3
